Gene list: FN1
Species: Homo sapiens
Database: Enrichr library BioPlex 2017
Set type: proteins that physically interact with the named protein or belong to its complex
Resource: http://bioplex.hms.harvard.edu/

Genes (18):
COLQ LGALS9 MMP2 LGALS3 CER1 LGALS8 TEAD4 COL8A2 PRSS2 C1QB FKBP9 GDI2 ERP44 LGALS3BP MEPE MMP9 ZKSCAN4 TAFA4
